# INPP4A

Organism: Homo sapiens
Source: miEAA, miRTarBase mature

microRNAs (8):
- hsa-miR-421
- hsa-miR-520a-5p
- hsa-miR-3613-3p
- hsa-miR-1301-3p
- hsa-miR-3127-5p
- hsa-miR-23b-3p
- hsa-miR-877-5p
- hsa-miR-525-5p
